# hsa-miR-155-5p

Organism: Homo sapiens
Source: Harmonizome dataset MiRTarBase microRNA Targets
Set type: microRNA
Association: target gene-microRNA associations from low-throughput or high-throughput microRNA targeting studies
Measurement: association by data aggregation

Genes (717):
SRPK2 CEP83 STX5 MTHFD2 SMAD3 MPZL1 TOMM34 RIOK2 PCYOX1 PCNT DHCR24 CRAT CEBPB PKIA TFCP2 PPM1G RPRD1A POLE3 ZNRD2 NUP155 GAPVD1 NAMPT SPI1 NSUN5 MGST2
XPC HSPA4L DPP7 RNF2 PHF14 EIF3CL SEC24B LEMD3 ADAM10 ZNF561 FNDC3B MORC3 TMTC3 EIF3F ACTR2 RETSAT PDLIM5 CSNK1A1 MARCKS SRSF2 VAV2 BCL7C CCR9 SLC7A1 KLHL5
ITGB5 INTS4 CDC40 PHGDH DYNC2H1 JUN PRKAR1A FAM177A1 KIF14 TMEM167A PLK1 PAPOLA CDK5RAP3 RBPJ PSME4 TRIP13 PDE12 NEUROG1 MYBL1 APAF1 POLE4 TBC1D14 IFNGR1 WDR11 CPT1A
RAB11FIP2 DDX17 ZNF236 EEF1A2 SUPT5H CBR4 CDC42BPB PAK2 CD36 CHD9 UQCRFS1 NUP62 AMIGO2 SLC27A2 TSPAN14 TM6SF1 RAB5C OVCA2 KDM1A EXOSC2 GATM CNDP2 ERGIC1 IER3IP1 MIA2
GNL3L OSBPL9 ABCC4 PTPRJ ERBIN RAD1 DOCK4 PLS1 CCT2 MEF2A IL6 CD68 SDCBP YWHAZ WBP1L PNPLA4 DDRGK1 HDHD5 RAI14 RAB2A EDN1 INPP5F GPT2 THOC7 GABARAPL1
DBN1 RARS1 RTF2 FIP1L1 RAB23 MBLAC2 SMAD2 CARS2 FASTKD1 LSM3 TPBG UBE2D2 SMAD4 DR1 OXCT1 QRICH1 SLC25A40 NFYC TJP1 TSLIG3B COL4A2 OTULIN PAXX MRS2 INPP5D
STIM1 PPFIBP1 FUBP1 TACSTD2 PTMS CBFB CARHSP1 MOSPD2 ANXA2 RAPGEF2 ETS1 POLR2C OSBPL10 RBM22 PYGL MEIS1 TWF1 RAP1B SUZ12 DNAJC19 NMD3 PKN2 FLNA CYFIP1 NFATC2IP
MYO1E CDH6 FAR1 METAP2 MTREX UBR4 INTS7 PDE3A NES GLG1 FOXO3 CDKN2A HAL HERC4 ZIC3 CAT C3orf18 EOGT CYP51A1 CDC73 HNRNPA3 MRPS34 HTRA1 UBQLN2 FAM135A
KANK2 DCUN1D2 MCM8 PALS1 MECP2 SLC38A5 MMS22L KRT6B ICAM1 RHEB CARS1 PALD1 CLTC GMPPA RCOR1 NARS1 ALDH3A2 IKBKE L2HGDH MTFMT TRIM32 CUL4B OGFOD1 MYO1D RAB14
STAG2 BET1 CIAO2B MRPS27 CYP2U1 SMARCE1 PLAUR CTNNBL1 HSD17B12 EIF2B5 HIVEP2 ATP6V1H PHC2 PPP2R2A ZNF493 RAB6A NOVA1 GPM6B PUS7 TP53INP1 SLC30A1 UPF2 IL17RB GOLT1B E2F2
SLC39A14 RRM2 CTSA RAB27B PEBP1 VEZF1 LNPK TCEA1 ARL8B ARL10 ASPH WNT5A DDX10 PSME3 RHOA UBA3 IL13RA1 EPB41L2 CORO1B LRRC59 SMAD1 MAP3K14 UBE2J1 POGLUT3 GCFC2
PAXBP1 FMNL2 SNAP29 ZNF207 HK2 TRAM1 CSNK1A1L PFDN4 SLC25A19 OBSCN CLINT1 DEGS1 CALU BRI3BP TMBIM6 SECISBP2 NSA2 BAG5 FOXK1 RBAK MYO6 IFT25 ATXN10 UBA2 VPS18
PRAF2 GAR1 CAB39L CNOT12 KRAS TLE4 EIF3J SMARCD2 UBQLN1 STK24 MYB MECR BPNT2 SSX2IP MTARC1 ALDH1A2 MFF WEE1 RTN3 GCSAM TNPO1 TICAM2 ANPEP PDCD10 TRIO
MATR3 INTS6 MARF1 ECI1 UGT8 LCLAT1 NUCKS1 MAT2B SKI BUD31 EIF2B2 SCD CDH2 MTARC2 COLGALT1 CDK2 F5 ANAPC16 RAC1 MUS81 ADH5 AKR1C3 TOMM20 ABHD16A CPD
MLH1 AGRN STXBP2 BCL6 RIF1 TPP2 TPD52 NT5E CUTA B4GALT1 ARMC2 CNOT9 NOS3 NASP SLC1A5 LPL PPL AKR7A2 PAM16 PCDH9 ATG3 CHTOP MRPL16 NOTCH2 YARS1
MSH2 DNAJB1 LCORL MAFB CLDN1 NR3C1 JCHAIN LTN1 KBTBD2 PDK1 JUNB PBRM1 OXNAD1 CREBRF ZNF273 CCDC82 MSH6 ARL15 CMSS1 PALLD MCAM ANKFY1 FAM3C UBE2D3 SGPL1
PSMG1 VAMP3 RPL39 IPO8 PRSS21 MRPL18 LUC7L3 KRCC1 MBNL3 CNOT10 UGDH RAD23B S100A11 FGF2 CCDC137 RAB34 RREB1 ZNF611 DCAF7 MTAP GNAS TYSND1 COPS3 FADS1 SLC39A10
FUBP3 PDAP1 SYPL1 MEST NCAPG ZNF254 TRIM24 AGTR1 ATPAF1 CDK5 TSPAN3 STRBP FLI1 TAB2 EIF3E GRPEL1 SELE ARFIP2 MASTL TMT1A LPGAT1 SLC12A4 CCL2 SEPTIN11 GLIPR1
LNX2 EXOC7 ZNF384 ITGB4 STAT3 MITF TIMM8A POLR1G CNNM3 VANGL1 LAT2 MAN1A2 TSHZ3 NUP42 SMARCA4 EIF4A1 SKIC3 NAA50 BRPF3 IKBIP UBE2H ZNF28 UFL1 XPO1 STRN
TCF12 PRKCI LRRC40 CEP55 GPAM EGFR PLXND1 TTF1 AGO4 ARFIP1 PGRMC2 RDH13 CD81 P3H3 APC FAM199X POGLUT2 SIN3A EDEM3 UAP1 NCAPD2 PELI1 DNMT1 ARPC3 CLIC4
ESRRA PHF6 LRIF1 PACSIN3 ANTXR1 NFKB1 CCND1 UBTD2 YBX3 SMAD5 NOLC1 TAF5L ATL2 GMPS DRAP1 CKAP5 KIF22 LONP2 BACH1 SLC7A11 ZNF83 CHRAC1 GET1 CHAF1A IGF2R
PNPLA8 SACM1L NHERF2 OLR1 EIF3A SLC30A7 CFL2 VPS35L EIF3G RSF1 DEK RING1 DAG1 RAB6C PRKAR2A DIAPH3 GHITM AURKB MMUT TXNDC12 LARS1 TRAK1 RRAGA DET1 AGL
AURKA SAP30L INA GNA13 EXOC3 GCLC CISD2 ARGLU1 FKBP3 NSD3 RPAP1 ATP6V1C1 ZNF248 PICALM COG2 NOB1 UBXN1 GEMIN5 BCAT1 ARL5B LY6K PODXL POLR1B PCCB JARID2
TNFRSF10A EXOC2 VPS4B MTNAP1 DDB2 SLC35F2 SERTAD2 PDPR LDOC1 ALDH9A1 TBC1D8B VCAM1 CSE1L ERMP1 ZKSCAN5 GOLPH3 TRMT1 TPRKB CTNNB1 EHD1 DHX40 SLC33A1 ASNS PPP5C SPECC1
TGM2 WDFY1 ERI1 INTS10 PSIP1 RO60 THBS1 TMOD3 CAMTA1 MYG1 TXNRD1 UBE2J2 HNRNPA3P1 SPCS1 VPS36 PSAT1 ZNF652 CARD11 MOV10 CXCL8 ECPAS MYO10 MAP3K10 FMNL3 DSG2
LIN7C FDFT1 CD109 MPP2 MAVS SCAMP1 TNFAIP2 SH3BP4 AP1G1 FLNB TFPI LUC7L2 ATP13A1 WWC1 HSD17B7 ALDH5A1 TMEM33 FAM120A EIF4E2 EPRS1 MSI2 JUP HAX1 CDK4 CAB39
GNB4 EEF1E1 CIAO1 PSEN1 ARL6IP5 GLIPR2 ARID2 ACOT7 LUZP1 RAB30 SPIN1 ARL5A CIAPIN1 INTS8 QPCTL PLEKHA5 PACSIN2 CDH13 SYNE2 MACROH2A1 KRT80 EIF4G2 DMD RCN2 MYD88
ASB6 HSDL1 TBCA GSK3B GNPNAT1 CLTA AXL GLB1 NCKAP1 AIMP1 NEU1 DNAJC2 FAM91A1 CTLA4 TMX3 CEP41 SOCS1 NAA25 FLT1 PNPT1 EIF3C CUX1 DNAAF5 FGF7 CHAF1B
VBP1 KDM3A HBP1 SNTB2 TIMM13 AIFM1 JADE1 DIPK2A RP2 RUNX2 CCN1 RICTOR SNX6 RBM42 CTNNA1 IFT38 FSTL1

Link: http://mirtarbase.mbc.nctu.edu.tw/php/detail.php?mirtid=MIRT006517
